Organism: Bos taurus
Source: Gene Ontology annotations
Aspect: biological process
Evidence codes: IEA electronic annotation

Genes annotated directly: involved in, IEA (10):
- LOC506670 (solute carrier family 7 member 13)
- SLC22A2 (solute carrier family 22 member 2)
- SLC25A26 (solute carrier family 25 member 26)
- SLC25A45 (solute carrier family 25 member 45)
- SLC38A10 (solute carrier family 38 member 10)
- SLC38A11 (solute carrier family 38 member 11)
- SLC38A8 (solute carrier family 38 member 8)
- SLC43A2 (solute carrier family 43 member 2)
- SLC47A1 (solute carrier family 47 member 1)
- SLC7A8 (solute carrier family 7 member 8)

Further genes annotated to more specific terms (40):
ARL6IP5, LOC504861, LOC525820, MFSD12, MGC138914, SLC15A4, SLC17A6, SLC17A7, SLC1A1, SLC1A2, SLC1A3, SLC1A4, SLC1A5, SLC1A6, SLC1A7, SLC25A12, SLC25A13, SLC25A15, SLC25A22, SLC25A29, SLC38A1, SLC38A2, SLC38A3, SLC38A5, SLC38A6,
SLC38A9, SLC3A1, SLC43A1, SLC66A1, SLC6A20, SLC7A1, SLC7A11, SLC7A2, SLC7A3, SLC7A6, SLC7A7, TMEM44, TTYH1, TTYH3, UCP2

GO term: L-alpha-amino acid transmembrane transport
The directed movement of L-alpha-amino acid across a membrane by means of some agent such as a transporter or a pore.
Identifier: GO:1902475
Parent terms: is a amino acid transmembrane transport; is a L-amino acid transport; is a carboxylic acid transmembrane transport
Child terms with annotated genes: L-glutamate transmembrane transport (18); L-aspartate transmembrane transport (11); L-histidine transmembrane transport (6); L-kynurenine transmembrane transport (1); L-ornithine transmembrane transport (4); L-lysine transmembrane transport (7); L-cysteine transmembrane transport (2); L-valine transmembrane transport (1); L-glutamine import across plasma membrane (3); L-serine import across plasma membrane (2); L-arginine transmembrane transport (14); L-proline transmembrane transport (2)
